Cell type: Osteoblasts, Knee
Species: Mus musculus
Database: singleCellBase
Subtypes: ACP5+ osteoclast precursors
Papers: Locally renewing resident synovial macrophages provide a protective barrier for the joint
Tissue: Knee

Markers, PMID 31391580 (2):
- Acp5 (acid phosphatase 5, tartrate resistant)
- Ctsk (cathepsin K)
